# Abnormal circulating biopterin concentration

Organism: Homo sapiens
Source: Human Phenotype Ontology gene annotations

A deviation from the normal concentration of biopterin in the blood circulation.

Genes with this phenotype in their diseases (1):
- PCBD1 (pterin-4 alpha-carbinolamine dehydratase 1): Pterin-4 alpha-carbinolamine dehydratase deficiency (ORPHA:1578, very frequent)

Genes in whose patients this phenotype was looked for and not seen (1):
- SPR (sepiapterin reductase): dopa-responsive dystonia due to sepiapterin reductase deficiency (OMIM:612716, 0/2)

Identifier: HP:0040210
Parent terms: is a Abnormal circulating nitrogen compound concentration
